Organism: Danio rerio
Source: FishEnrichr library Anatomy GeneRIF
Set type: genes linked to the term through PubMed papers that mention both

Genes (12):
- lef1 (lymphoid enhancer binding factor 1)
- clocka (clock circadian regulator a)
- bmp5 (bone morphogenetic protein 5)
- cyp26a1 (cytochrome P450 family 26 subfamily A member 1)
- smad3a (SMAD family member 3a)
- tbx5a (T-box transcription factor 5a)
- cxcr4a (C-X-C motif chemokine receptor 4a)
- bmp2b (bone morphogenetic protein 2b)
- nomo (nodal modulator)
- tbx16 (T-box transcription factor 16)
- apela (apelin receptor early endogenous ligand)
- fli1 (Fli-1 proto-oncogene, ETS transcription factor)

Gene list: mesodermal cell
